# EMC8

Organism: Homo sapiens
Source: Harmonizome dataset Pathway Commons Protein-Protein Interactions
Set type: interacting protein
Association: protein-protein associations from low-throughput or high-throughput protein-protein interaction data
Measurement: association by data aggregation

ER membrane protein complex subunit 8.  (NCBI Entrez Gene Database, 10328)

Genes (7):
APP TAF1 TSC22D1 MYC MAX UBC EMC2

Link: http://www.ncbi.nlm.nih.gov/gene/10328
